GO term: P-type proton-exporting transporter activity
Species: Arabidopsis thaliana
Database: Gene Ontology annotations
Description: Enables the transfer of protons from one side of a membrane to the other according to the reaction: ATP + H2O + H+(in) = ADP + phosphate + H+(out). These transporters use a phosphorylative mechanism, which have a phosphorylated intermediate state during the ion transport cycle.
Identifier: GO:0008553
Synonyms: hydrogen exporting ATPase activity, phosphorylative mechanism; proton-transporting ATPase activity
Parent terms: is a proton transmembrane transporter activity; is a P-type ion transporter activity; is a ATPase-coupled monoatomic cation transmembrane transporter activity
Aspect: molecular function
Evidence codes: IBA biological aspect of ancestor; IDA direct assay; IEA electronic annotation; IGI genetic interaction; IMP mutant phenotype; ISS sequence or structural similarity

Genes annotated directly (6):
- HA3 (H[+]-ATPase 3): enables, IDA PMID:8300635; IEA; IBA
- AT4G11730 (Cation transporter/ E1-E2 ATPase family protein): enables, IBA
- AHA10 (autoinhibited H[+]-ATPase isoform 10): enables, IGI with AVP1 PMID:25891958; IMP PMID:25891958; IEA; IBA
- HA9 (H[+]-ATPase 9): enables, IEA; IBA; ISS PMID:8180619
- HA1 (H[+]-ATPase 1): enables, IDA PMID:8300635; IEA; IBA
- HA2 (H[+]-ATPase 2): enables, IDA PMID:8300635; IEA; IBA

Genes annotated directly: enables, IEA; IBA (6):
HA11, HA4, HA5, HA6, HA7, HA8
